Organism: Homo sapiens
Source: DisGeNET, all sources
Class: Disease or Syndrome

Score 0.3 or more (1):
- DCTN1 (dynactin subunit 1)

Score below 0.1, mostly text-mined (18):
- TARDBP (TAR DNA binding protein)
- CTAA1 (cataract, anterior polar 1)
- LNPEP (leucyl and cystinyl aminopeptidase)
- SERPINB6 (serpin family B member 6)
- HACD1 (3-hydroxyacyl-CoA dehydratase 1)
- CAP1 (cyclase associated actin cytoskeleton regulatory protein 1)
- SORBS1 (sorbin and SH3 domain containing 1)
- BRD4 (bromodomain containing 4)
- CD40 (CD40 molecule)
- HCRT (hypocretin neuropeptide precursor)
- NFKB1 (nuclear factor kappa B subunit 1)
- SLC11A2 (solute carrier family 11 member 2)
- SNCA (synuclein alpha)
- TH (tyrosine hydroxylase)
- ARHGEF7 (Rho guanine nucleotide exchange factor 7)
- ASCC1 (activating signal cointegrator 1 complex subunit 1)
- SLC36A1 (solute carrier family 36 member 1)
- H3P40 (H3 histone pseudogene 40)

Disease: Perry Syndrome
UMLS: C1868594
